# GO0019904 protein domain specific binding

Organism: Rattus norvegicus
Source: miEAA, miRWalk GO mature

microRNAs (20):
- rno-miR-29b-3p
- rno-let-7d-5p
- rno-miR-24-3p
- rno-miR-497-5p
- rno-miR-27a-3p
- rno-miR-9a-5p
- rno-miR-145-5p
- rno-miR-298-5p
- rno-miR-30a-5p
- rno-miR-27b-3p
- rno-miR-124-3p
- rno-miR-1-3p
- rno-miR-132-3p
- rno-miR-29c-3p
- rno-miR-144-3p
- rno-miR-29a-3p
- rno-miR-290
- rno-miR-328a-3p
- rno-miR-146a-5p
- rno-miR-128-3p
